ANKRD62 (Homo sapiens): relations recorded in curated interaction databases

ANKRD62 interacts with MAP1LC3A (IntAct/BioGRID) [PMID 35044719].